Organism: Saccharomyces cerevisiae S288C
Source: Gene Ontology annotations
Aspect: biological process
Evidence codes: IMP mutant phenotype

Genes annotated directly (1):
- CBP1 (Cbp1p): involved in, IMP PMID:9343381

GO term: mitochondrial mRNA catabolic process
The chemical reactions and pathways resulting in the breakdown of mRNA transcribed from the mitochondrial genome and occurring in the mitochondrion.
Identifier: GO:0000958
Parent terms: is a mitochondrial RNA catabolic process; is a mRNA catabolic process
